PODXL
Homo sapiens, Enrichr library BioPlex 2017

Set type: proteins that physically interact with the named protein or belong to its complex
Resource: http://bioplex.hms.harvard.edu/

Genes (12):
FCN1, HSPA12A, HSPA12B, IMPDH1, LGALS3, LGALS8, LGALS9, MRAP2, NCR3LG1, PILRA, RHPN1, SPAG9
